Organism: Homo sapiens
Source: Human Phenotype Ontology gene annotations

Genes with this phenotype in their diseases (3):
- PLOD2 (procollagen-lysine,2-oxoglutarate 5-dioxygenase 2): Bruck syndrome 2 (OMIM:609220, 1/1)
- GDF3 (growth differentiation factor 3): Klippel-Feil syndrome 3, autosomal dominant (OMIM:613702)
- FGFR2 (fibroblast growth factor receptor 2): Apert syndrome (OMIM:101200)

Phenotype: Cervical C6/C7 vertebrae fusion
Fusion of cervical vertebrae at C6 and C7, caused by a failure in the normal segmentation or division of the cervical vertebrae during the early weeks of fetal development, leading to a short neck with a low hairline at the back of the head, and restricted mobility of the upper spine.
Identifier: HP:6000807
Parent terms: is a Fused cervical vertebrae
